# olfactory behavior (GO:0042048)

Organism: Mus musculus
Source: miEAA, GO Annotations indirect mature

microRNAs (31):
mmu-let-7b-5p, mmu-miR-1195, mmu-miR-1306-5p, mmu-miR-139-5p, mmu-miR-17-5p, mmu-miR-181a-5p, mmu-miR-19b-3p, mmu-miR-26a-5p, mmu-miR-297a-5p, mmu-miR-3089-5p, mmu-miR-30e-5p, mmu-miR-329-3p, mmu-miR-335-3p, mmu-miR-340-5p, mmu-miR-3474, mmu-miR-362-3p, mmu-miR-466f-3p, mmu-miR-466i-3p, mmu-miR-471-3p, mmu-miR-488-3p, mmu-miR-494-3p, mmu-miR-509-5p, mmu-miR-5107-5p, mmu-miR-5135, mmu-miR-541-5p,
mmu-miR-582-5p, mmu-miR-665-3p, mmu-miR-669c-5p, mmu-miR-677-5p, mmu-miR-706, mmu-miR-9-5p
